chaperonin-containing T-complex
Canis lupus familiaris, Gene Ontology annotations

A multisubunit ring-shaped complex that mediates protein folding in the cytosol without a cofactor.

Identifier: GO:0005832
Synonyms: CCT particle; TriC
Parent terms: is a protein folding chaperone complex; part of cytosol
Aspect: cellular component
Evidence codes: IBA biological aspect of ancestor; IEA electronic annotation

Genes annotated directly (1):
- CCT2 (chaperonin containing TCP1 subunit 2): part of, IEA; IBA

Genes annotated directly: part of, IEA (9):
- CCT8 (chaperonin containing TCP1 subunit 8)
- BBS12 (Bardet-Biedl syndrome 12)
- A0A8I3MLU2
- BBS10 (Bardet-Biedl syndrome 10)
- HSPD1 (heat shock protein family D (Hsp60) member 1)
- MKKS (MKKS centrosomal shuttling protein)
- A0A8I3QHB2
- A0A8I3NL51
- A0A8I3P5Z4

Genes annotated directly: part of, IBA; IEA (11):
- CCT8L2 (chaperonin containing TCP1 subunit 8 like 2)
- CCT5 (chaperonin containing TCP1 subunit 5)
- A0A8I3NEG4
- CCT3 (chaperonin containing TCP1 subunit 3)
- TCP1 (t-complex 1)
- LOC119876513 (T-complex protein 1 subunit eta-like)
- CCT6A (chaperonin containing TCP1 subunit 6A)
- A0A8I3N9I8
- CCT6B (chaperonin containing TCP1 subunit 6B)
- CCT4 (chaperonin containing TCP1 subunit 4)
- LOC100686930 (T-complex protein 1 subunit beta-like)
